Compound: Kinome_906
Species: Homo sapiens
Database: DSigDB
Evidence: kinase inhibitor profiling, Roche panel

Targets (1):
- CLK4 (CDC like kinase 4): Ki 10.0 nM
